Transcription factor: MYSM1 (Myb like, SWIRM and MPN domains 1)
Species: Homo sapiens
Database: ChEA3, GTEx co-expression library
Content: the 300 genes whose expression follows the factor's most closely across GTEx samples

Co-expressed genes (300):
PRP4K RBM25 SREK1 CREBZF INO80D SRSF11 DHX15 ZKSCAN8 FNBP4 BCLAF1 SF3B1 YTHDC2 NKTR MED23 GON4L DICER1 BTAF1 WDR11 PHC3 SMC5 AKAP9 CCNT2 SLC25A36 PKN2 ZNF791
ANKHD1 U2SURP TAF1 PIGL PTAR1 NFAT5 UHRF2 ZNF12 PHIP NAA38 UBE2M XRN1 ZBED5 PEX1 TENT2 MON2 OGT CPSF6 DENND4C RNPC3 CENPC MRPL28 FUBP1 KHDC4 CHD9
RBM39 MTR PAN3 LRIG2 MARCHF6 ZNF354B LUC7L2 SENP7 ATP6V1F NUP160 MON1A DHX38 TTC17 FAM76B UBE2Q2P1 SCAF8 PDE6D DCAF16 SENP6 HGSNAT LSM8 ANKRA2 MIEN1 RBMX NPHP3
TXNL4A KHNYN SPICE1 CCAR1 ZNF207 SRRM1 CCDC14 CTDSPL2 NSMCE4A TMEM161B CCM2 CHD6 NCBP3 GSK3A GATAD1 ZNF655 ZRANB2 TUSC2 THOC2 ARGLU1 UBL5 GOLGB1 ZNF662 ELOB UBE2L3
TMEM168 HNRNPDL METTL17 PIN1 PAXBP1 DDA1 METTL3 SHPRH UBXN4 DDX39B SON DDX42 SFPQ HNRNPD NHLRC3 PFDN6 HNRNPH1 ARMCX5 DVL3 PRPF39 AKAP8 ADAT2 SMAD4 NIPBL NUTF2
VPS54 RBM3 KMT2E RBM33 TADA3 ERCC5 PPIG ZNF428 C19orf25 CEP95 MDM4 ERI3 CHD2 METTL26 FLNB RICTOR TRMT13 PRKAA1 CEP44 ANAPC11 PRPF40A ABHD8 RBM5 LAGE3 LTN1
RBM26 PRRC2C BRWD3 VPS13B TRIM33 EVI5L SUN1 PPP6R3 WRN ZNF3 ACOT8 MFSD8 CMC2 GET3 LRIG3 ZMYM6 DIDO1 PDCD6IP PRPF38B HEATR5B ANTKMT SFSWAP NONO POLR2I SCAF11
DENND6A SRSF4 FIBP TTC1 ZNF224 SMAD5 VPS13C SETD5 HAGH BIRC6 SLTM SRSF2 PCGF3 SP3 TFPT ZNF700 TIA1 CD46 ZNF266 PPWD1 ASXL1 PPP4R3A DDX46 FAM91A1 CARF
STK32C FDX2 VPS36 ZC3H11A CDK13 COPS9 ZFC3H1 BAD PIGG ZNF736 CDK5 CCNL2 USE1 AFF1 PNN NUP54 ZFTRAF1 DGCR6L MTX3 PSMA3-AS1 C1orf122 PINK1 ZNF292 MYPOP ATG2B
OCLM GK5 ANKRD36B CINP HSPBP1 WASHC4 ODF2L BDP1 LSM4 OAZ2 ZNF300 KMT2D NEDD8 CCDC50 PRPF3 AFF4 TARDBP SRRM2 SERP2 BABAM1 SRSF5 MLF2 PHF3 NABP2 TIAL1
HAUS3 ATAD2B ZNF449 QSER1 ZDHHC6 STOML1 N4BP2L2 RPL7 PTPA RPL11 SH3D19 ZNF136 CTNND1 PPIP5K2 ALG13 SLC30A7 NACC1 UBL7 ZC3H6 TRAPPC5 MCRIP1 TNKS2 TM9SF3 RABIF TCERG1
SLC35A3 SDHAP1 HABP4 ZNF841 SAMD1 FAM111A DYNLL2 TRPM7 UROS ZFP36L2 SNAI3-AS1 C1orf50 MED13L IKBKB EBLN2 PTRHD1 TRIM69 ANKRD49 NT5M PCF11 KLF16 NUP43 ZNF33A GADD45GIP1 EIPR1
